# herpes simplex

Organism: Rattus norvegicus
Source: Rat Genome Database disease ontology annotations
Evidence codes: ISO sequence orthology

A viral infectious disease that results in formation of lesions, located in mouth, located in face, located in genitalia, or located in hands, has material basis in Human herpesvirus 1 (Simplexvirus humanalpha1) or 2 (Simplexvirus humanalpha2), which are transmitted by direct contact with an active lesion or body fluid of an infected person.

Genes annotated directly (19):
- Apoe (apolipoprotein E): ISO PMID:17101197
- C3 (complement C3): ISO PMID:11509581
- Ccl2 (C-C motif chemokine ligand 2): ISO PMID:9544579
- Cd1d1 (CD1d1 molecule): exacerbates, ISO PMID:18614643
- Cd274 (CD274 molecule): ISO PMID:29669784
- Cd40lg (CD40 ligand): ISO PMID:11134274
- Cd8a (CD8 subunit alpha): ISO PMID:19151393
- Dock8 (dedicator of cytokinesis 8): severity, ISO PMID:25776845
- Igf2bp1 (insulin-like growth factor 2 mRNA binding protein 1): ISO PMID:30050136
- Il18 (interleukin 18): treatment, ISO PMID:9971824
- Il21 (interleukin 21): ISO PMID:16406655 | treatment, ISO PMID:19233474
- Il33 (interleukin 33): ISO PMID:26872602
- Irf5 (interferon regulatory factor 5): susceptibility, ISO PMID:20861862
- Mbl1 (mannose binding lectin 1): ISO PMID:15498041
- Mbl2 (mannose binding lectin 2): ISO PMID:15498041 | disease progression, ISO PMID:15498041 | susceptibility, ISO PMID:19480845
- Nectin1 (nectin cell adhesion molecule 1): ISO from CTD PMID:10729168
- Nectin2 (nectin cell adhesion molecule 2): ISO from CTD PMID:10729168
- Ripk3 (receptor-interacting serine-threonine kinase 3): exacerbates, ISO PMID:25316792; ISO PMID:30050136
- Rpl30 (ribosomal protein L30): ISO PMID:7588575

Further genes annotated to more specific terms (45):
Aqp4 Atm Calca Calcr Ccl20 Ccl5 Ccr2 Ccr5 Ccr6 Cx3cr1 Cxcr3 Eif2ak2 Gdnf Ido1 Ifnar1 Ifnb1 Ifng Il10 Il1b Il1rl1 Il1rn Il23a Il3 Irf3 Irf9
Kdr Lta Mmp2 Mmp9 Nfe2l2 Palb2 Rnasel Snora31 Stat4 Tbk1 Tcf20 Ticam1 Tlr2 Tlr3 Tlr4 Tlr9 Tnf Traf3 Unc93b1 Vwf

Identifier: DOID:8566
Synonyms: Herpesvirus hominis disease
Parent terms: is a Viral Skin Diseases; is a Herpesviridae Infections
Child terms with annotated genes: herpes simplex virus keratitis (23); genital herpes (9); Herpes Simplex Encephalitis (26); eczema herpeticum (2)
